Organism: Homo sapiens
Source: Harmonizome dataset DISEASES Curated Gene-Disease Association Evidence Scores
Set type: disease
Association: gene-disease associations by integrating evidence from manual literature curation
Measurement: association by literature curation

Genes (45):
- GMPPB (GDP-mannose pyrophosphorylase B)
- ANO5 (anoctamin 5)
- DPM1 (dolichyl-phosphate mannosyltransferase subunit 1, catalytic)
- CAV3 (caveolin 3)
- CRPPA (CDP-L-ribitol pyrophosphorylase A)
- EMD (emerin)
- TTN (titin)
- SGCG (sarcoglycan gamma)
- PABPN1 (poly(A) binding protein nuclear 1)
- PLEC (plectin)
- POMK (protein O-mannose kinase)
- TMEM43 (transmembrane protein 43)
- B3GNT1
- CAPN3 (calpain 3)
- FKRP (fukutin related protein)
- POMGNT2 (protein O-linked mannose N-acetylglucosaminyltransferase 2 (beta 1,4-))
- SYNE1 (spectrin repeat containing nuclear envelope protein 1)
- COL6A2 (collagen type VI alpha 2 chain)
- ITGA7 (integrin subunit alpha 7)
- B3GALNT2 (beta-1,3-N-acetylgalactosaminyltransferase 2)
- POMGNT1 (protein O-linked mannose N-acetylglucosaminyltransferase 1 (beta 1,2-))
- DPM3 (dolichyl-phosphate mannosyltransferase subunit 3, regulatory)
- LAMA2 (laminin subunit alpha 2)
- LARGE1 (LARGE xylosyl- and glucuronyltransferase 1)
- DYSF (dysferlin)
- DNAJB6 (DnaJ heat shock protein family (Hsp40) member B6)
- SGCD (sarcoglycan delta)
- SGCB (sarcoglycan beta)
- SYNE2 (spectrin repeat containing nuclear envelope protein 2)
- FKTN (fukutin)
- DAG1 (dystroglycan 1)
- H2AC11 (H2A clustered histone 11)
- POMT2 (protein O-mannosyltransferase 2)
- TCAP (titin-cap)
- MYOT (myotilin)
- POMT1 (protein O-mannosyltransferase 1)
- TRIM32 (tripartite motif containing 32)
- DPM2 (dolichyl-phosphate mannosyltransferase subunit 2, regulatory)
- DES (desmin)
- RXYLT1 (ribitol xylosyltransferase 1)
- SGCA (sarcoglycan alpha)
- TRAPPC11 (trafficking protein particle complex subunit 11)
- COL6A3 (collagen type VI alpha 3 chain)
- LMNA (lamin A/C)
- COL6A1 (collagen type VI alpha 1 chain)

Gene set: atrophic muscular disease
